methylthiotransferase activity
Sus scrofa, Gene Ontology annotations

Catalysis of the addition of a methylthioether group (-SCH3) to a nucleic acid or protein acceptor.

Identifier: GO:0035596
Synonyms: MTTase
Parent terms: is a alkylthioltransferase activity
Child terms with annotated genes: tRNA-2-methylthio-N(6)-dimethylallyladenosine(37) synthase activity (1); tRNA (N(6)-L-threonylcarbamoyladenosine(37)-C(2))-methylthiotransferase activity (1)
Aspect: molecular function
Evidence codes: IEA electronic annotation

Genes annotated directly (2):
- CDK5RAP1 (CDK5 regulatory subunit associated protein 1): enables, IEA
- CDKAL1 (CDK5 regulatory subunit associated protein 1 like 1): enables, IEA
